Organism: Homo sapiens
Source: DISEASES (Jensen lab), knowledge channel; confidence from 1 to 5

Genes annotated directly: confidence 5, MedlinePlus | confidence 4, UniProtKB-KW (12):
- KCNE1 (potassium voltage-gated channel subfamily E regulatory subunit 1)
- CALM1 (calmodulin 1)
- KCNJ5 (potassium inwardly rectifying channel subfamily J member 5)
- AKAP9 (A-kinase anchoring protein 9)
- SCN5A (sodium voltage-gated channel alpha subunit 5)
- SNTA1 (syntrophin alpha 1)
- CAV3 (caveolin 3)
- SCN4B (sodium voltage-gated channel beta subunit 4)
- KCNJ2 (potassium inwardly rectifying channel subfamily J member 2)
- CALM2 (calmodulin 2)
- KCNH2 (potassium voltage-gated channel subfamily H member 2)
- KCNQ1 (potassium voltage-gated channel subfamily Q member 1)

Genes annotated directly: confidence 4, UniProtKB-KW (4):
KCNE2 CALM3 CACNA1C ANK2

Term: long QT syndrome
An autosomal genetic disease that is characterized by delayed repolarization of the heart following a heartbeat increases the risk of episodes of torsade de pointes (TDP, a form of irregular heartbeat that originates from the ventricles).
Identifier: DOID:2843
Synonyms: long Q-T syndrome; LQT; PROLONGED QT INTERVAL
Parent terms: is a intrinsic cardiomyopathy; is a congenital heart disease; is a syndrome; is a Cardiac Arrhythmias
Child terms with annotated genes: Andersen-Tawil syndrome (2); Timothy syndrome (1); Jervell-Lange Nielsen syndrome (2)
